# gga-miR-2985-3p

Organism: Gallus gallus
Source: miRDB v6.0
Method: targets predicted by MirTarget, scored from 50 to 100; a score above 80 is most likely real

Predicted targets, score 80 to 90 (18):
IL22RA2, TTLL5, COL28A1, SCN3A, TMEM132B, CDC42SE2, VSNL1, MCEE, PEDS1, SENP7, MKKS, CH25H, PRKAA1, RGS13, MESDC1, CTNND2, DPH6, UBE2E1

Predicted targets, score 90 to 100 (5):
TRAPPC8, CCNT2, TCF7L2, KHDRBS2, MGAT4A

Transcript models since retired from RefSeq, score 80 or more (19):
- XM_015289630
- XM_015281793
- XM_001231916
- XM_004939409
- XM_015288555
- XM_015296439
- XM_416117
- XM_015286805
- XM_015283456
- XM_015282600
- XM_015288554
- XM_015288548
- XM_015289621
- XM_015286807
- XM_015283457
- XM_004939408
- XM_015288556
- XM_015277715
- XM_015289636
